Organism: Sus scrofa
Source: Gene Ontology annotations
Aspect: cellular component
Evidence codes: IEA electronic annotation

Genes annotated directly (1):
- CLN5 (CLN5 intracellular trafficking protein): located in, IEA

Further genes annotated to more specific terms (21):
- ACP2 (acid phosphatase 2, lysosomal)
- DAPK2 (death associated protein kinase 2)
- EPDR1 (ependymin related 1)
- FASLG (Fas ligand)
- GAA (alpha glucosidase)
- GBA1 (glucosylceramidase beta 1)
- GUSB (glucuronidase beta)
- IDS (iduronate 2-sulfatase)
- LGMN (legumain)
- MAN2B1 (mannosidase alpha class 2B member 1)
- MAN2B2 (mannosidase alpha class 2B member 2)
- NAGLU (N-acetyl-alpha-glucosaminidase)
- NEU1 (neuraminidase 1)
- NEU4 (neuraminidase 4)
- NSG1 (neuronal vesicle trafficking associated 1)
- PDGFRB (platelet derived growth factor receptor beta)
- PLD3 (phospholipase D family member 3)
- PRTN3 (proteinase 3)
- RNASET2 (ribonuclease T2)
- SGSH (N-sulfoglucosamine sulfohydrolase)
- SNRNP70 (small nuclear ribonucleoprotein U1 subunit 70)

GO term: vacuolar lumen
The volume enclosed within the vacuolar membrane.
Identifier: GO:0005775
Parent terms: is a intracellular organelle lumen; part of vacuole
Child terms with annotated genes: autophagosome lumen (1); azurophil granule lumen (1); lysosomal lumen (18); autolysosome lumen (1)
